# Granulomatous Slack Skin

Organism: Homo sapiens
Source: DisGeNET, all sources
Class: Neoplastic Process

Score 0.3 or more (22):
- FAS (Fas cell surface death receptor)
- RHOA (ras homolog family member A)
- ATM (ATM serine/threonine kinase)
- BAX (BCL2 associated X, apoptosis regulator)
- BRAF (B-Raf proto-oncogene, serine/threonine kinase)
- CD28 (CD28 molecule)
- CDKN2A (cyclin dependent kinase inhibitor 2A)
- CTLA4 (cytotoxic T-lymphocyte associated protein 4)
- DNMT3A (DNA methyltransferase 3 alpha)
- IRF4 (interferon regulatory factor 4)
- MCL1 (MCL1 apoptosis regulator, BCL2 family member)
- NFKB2 (nuclear factor kappa B subunit 2)
- PLCG1 (phospholipase C gamma 1)
- PRKCQ (protein kinase C theta)
- STAT5B (signal transducer and activator of transcription 5B)
- ZEB1 (zinc finger E-box binding homeobox 1)
- TNFAIP3 (TNF alpha induced protein 3)
- TP53 (tumor protein p53)
- ARID1A (AT-rich interaction domain 1A)
- CTCF (CCCTC-binding factor)
- CARD11 (caspase recruitment domain family member 11)
- MIR22 (microRNA 22)

UMLS: C0376407
